Organism: Homo sapiens
Source: Enrichr library GWAS Catalog 2025
Set type: genes mapped to variants associated with a trait
Resource: https://www.ebi.ac.uk/gwas

Genes (11):
ABRAXAS1, ADH1B, ADH1C, ADH7, ALDH2, AVP, HELQ, HLA-DQB1, LAMC3, METAP1, OR52N2

Set: ORAL CAVITY AND PHARYNGEAL CANCER
